microRNA set: AACCACC
Species: Homo sapiens
Database: miEAA, miRBase Seed family mature

microRNAs (1):
- hsa-miR-6776-3p
